protein kinase A regulatory subunit binding
Homo sapiens, miEAA, miRPathDB GO Molecular function mature

microRNAs (2):
- hsa-miR-3692-3p
- hsa-miR-5696
